Set: PMC4889582 F2
Species: Homo sapiens
Database: Enrichr library PFOCR Pathways 2023
Study: PMC4889582
Set type: genes read from a pathway figure of a published paper
Resource: https://pfocr.wikipathways.org/

Genes (11):
IRF3, MYD88, TLR1, TLR2, TLR3, TLR4, TLR5, TLR6, TLR7, TLR8, TLR9
